Transcription factor: KLF5 (KLF transcription factor 5)
Organism: Homo sapiens
Source: UniBind robust binding sites (part 1 of 6)
Method: ChIP-seq peaks with a well-placed motif match, within 1000 bases of a transcription start site; from most of the collection's experiments

Genes with a site, most supported first (16911):
RCC1, SNHG3, PRKAB2, ENSG00000180867, AC242426.2, S100A10, S100A4, TPM3, SLC50A1, ENSG00000289432, MAP1LC3C, AVPI1, MTA2, ARHGAP32, RSRC2, KNTC1, PKM, AC020978.4, ZBTB4, TRAF4, AC010761.2, ERBB2, COASY, RPL27, EIF4A3,
ENSG00000279259, MYL12B, MYL12-AS1, RIOK3, COQ8B, RRAS, MARCHF7, AC009961.1, RTF2, MRPS22, ELMOD2, CTNNA1, CTNNA1-AS1, ENSG00000288892, ENSG00000290002, FKBP9, TES, ENSG00000279086, TMEM209, SSMEM1, AC107373.2, LINC01409, ENSG00000291215, ENSG00000225880, LINC01128,
ENSG00000230021, SAMD11, KLHL17, HES4, ISG15, LOC100288175, C1orf159, UBE2J2, ACAP3, PUSL1, INTS11, CPTP, VWA1, ATAD3A, SLC35E2B, GNB1, TMEM52, SKI, PRXL2B, TPRG1L, AL513320.1, LRRC47, RPL22, ENSG00000226944, RNF207,
ACOT7, HES2, PLEKHG5, KLHL21, PHF13, CAMTA1, ENSG00000237436, VAMP3, RERE, ENO1, ENO1-AS1, H6PD, SLC25A33, LZIC, NMNAT1, AL357140.2, UBE4B, PGD, PEX14, CASZ1, EXOSC10, ENSG00000230337, UBIAD1, MAD2L2, AGTRAP,
MTHFR, CLCN6, MFN2, AL096840.2, MIIP, DHRS3, ENSG00000288927, EFHD2, LOC124903852, CASP9, DNAJC16, DDI2, FBLIM1, ENSG00000291077, CPLANE2, SZRD1, SDHB, RCC2, ENSG00000290096, IFFO2, CAPZB, ENSG00000158747, PINK1, MIR6084, HP1BP3,
USP48, LINC00339, LINC01635, ENSG00000289694, CDC42, ENSG00000285752, KDM1A, TEX46, LUZP1, ENSG00000289014, HNRNPR, ZNF436, ZNF436-AS1, ASAP3, ID3, GALE, HMGCL, SRRM1, CLIC4, RSRP1, AL031432.3, MTFR1L, AL020996.1, AUNIP, AL033528.2,
STMN1, MIR3917, PAFAH2, PDIK1L, SH3BGRL3, DHDDS, HMGN2, ENSG00000289452, ARID1A, PIGV, TENT5B, TMEM222, MAP3K6, GPR3, WASF2, AHDC1, CHMP1AP1, FAM76A, AL020997.5, PPP1R8, ENSG00000286433, DNAJC8, SESN2, TRNAU1AP, SNHG12,
SNORA16A, YTHDF2, EPB41, TMEM200B, SRSF4, MECR, MATN1-AS1, NKAIN1, FABP3, SPOCD1, PTP4A2, LOC128031832, KHDRBS1, TMEM39B, AL445248.1, EIF3I, TMEM234, HDAC1, MARCKSL1, AL109945.1, BSDC1, ENSG00000254553, ZBTB8B, ZBTB8A, RBBP4,
TSLIG1, SYNC, NHSL3, S100PBP, YARS1, FNDC5, RNF19B, TRIM62, PHC2, SMIM12, ZMYM6, ZMYM1, ENSG00000271741, CLSPN, AGO3, ADPRS, TRAPPC3, THRAP3, STK40, MRPS15, ZC3H12A, LITATS1, SNIP1, POU3F1, MIR3659HG,
RRAGC, RRAGC-DT, AKIRIN1, ZMPSTE24, ENSG00000259943, ENSG00000204060, HIVEP3, PPIH, ERMAP, SVBP, SLC2A1, SLC2A1-DT, AL139289.3, ELOVL1, ENSG00000288772, MED8, SZT2, ARTN, CCDC24, LOC107984948, RNF220, TMEM53, ARMH1, RNU5F-1, RPS8,
SNORD46, AL592166.1, SNORD55, PLK3, RNU5E-6P, PTCH2, ENSG00000226499, EIF2B3, UROD, HECTD3, LINC01144, TOE1, MUTYH, TESK2, ENSG00000288208, PRDX1, AKR1A1, NASP, ENSG00000289407, PIK3R3, RAD54L, NSUN4, EFCAB14, CMPK1, FOXD2,
FAF1, CDKN2C, EPS15, NRDC, BTF3L4, CC2D1B, TUT4, COA7, ZYG11A, CZIB, CZIB-DT, IFT25, LRRC42, TTC4, PARS2, AC096536.2, DHCR24, ENSG00000233203, USP24, MYSM1, JUN, ENSG00000290013, LOC101926907, HOOK1, NFIA,
TM2D1, USP1, ATG4C, ALG6, PGM1, ROR1, RAVER2, JAK1, LINC01359, ENSG00000288804, AK4, DNAI4, MIER1, ENSG00000289394, SLC35D1, SERBP1, GADD45A, GNG12-AS1, SRSF11, AL353771.1, CTH, ZZZ3, USP33, TTLL7, SPATA1,
GNG5, SSX2IP, LPAR3, MCOLN2, MCOLN3, SYDE2, C1orf52, BCL10, ENSG00000223653, CCN1, ZNHIT6, SH3GLB1, CLCA4-AS1, PKN2, PKN2-AS1, KYAT3, RBMXL1, LRRC8C, LRRC8C-DT, ENSG00000271949, ZNF644, CDC7, TGFBR3, BTBD8, MTF2,
TMED5, CCDC18, BCAR3, GCLM, ABCD3, AC118469.2, PTBP2, SNX7, AGL, SLC71A1, ENSG00000288826, TRMT13, SASS6, CDC14A, EXTL2, AC104506.1, STXBP3, GPSM2, CLCC1, WDR47, TAF13, AL356488.2, SCARNA2, SARS1, PSRC1,
ATXN7L2, CYB561D1, GNAI3, ENSG00000290117, AHCYL1, RBM15, RBM15-AS1, LAMTOR5, LAMTOR5-AS1, RAP1A, INKA2, INKA2-AS1, WNT2B, ST7L, CAPZA1, MOV10, RHOC, PPM1J, ENSG00000261595, SLC16A1, ENSG00000226419, LRIG2, LRIG2-DT, MAGI3, RSBN1,
AL137856.1, DCLRE1B, AP4B1, HIPK1, HIPK1-AS1, SYT6, TRIM33, DENND2C, NRAS, VANGL1, ATP1A1, PTGFRN, AL157904.1, TTF2, MAN1A2, TENT5C, TENT5C-DT, WARS2, WARS2-AS1, PHGDH, NOTCH2, EMBP1, AL592494.2, PIAS3, PEX11B,
GNRHR2, LIX1L, FMO5, CHD1L, RNVU1-21, MIR5087, RNVU1-2, MIR6077, RNVU1-3, PDE4DIP, ENSG00000206828, LINC00869, SF3B4, OTUD7B, ANP32E, APH1A, C1orf54, RPRD2, ENSG00000203804, ENSG00000289457, GOLPH3L, ARNT, SETDB1, PRUNE1, MINDY1,
CDC42SE1, MLLT11, SEMA6C, ENSG00000289288, VPS72, ZNF687, ZNF687-AS1, POGZ, SNX27, MRPL9, OAZ3, THEM4, AL450992.1, S100A11, S100A2, S100A16, CHTOP, ENSG00000271853, AL162258.2, SNAPIN, CRTC2, SLC39A1, CREB3L4, AL358472.3, UBAP2L,
LTAP1, UBE2Q1, ADAR, PYGO2, ENSG00000271380, SHC1, CKS1B, MIR4258, ZBTB7B, EFNA1, MUC1, THBS3-AS1, MIR92B, ENTREP3, CLK2, FDPS, RUSC1, RUSC1-AS1, RIT1, UBQLN4, LAMTOR2, LMNA, MEX3A, PAQR6, MIR9-1HG,
MEF2D, ENSG00000289593, NES, CRABP2, METTL25B, ISG20L2, HDGF, LRRC71, ETV3, TAGLN2, IGSF9, PIGM, COPA, NCSTN, F11R, USF1, ENSG00000289121, PFDN2, NIT1, USP21, AL590714.1, PPOX, ENSG00000290115, B4GALT3, NDUFS2,
TOMM40L, ENSG00000289141, AL831711.1, DUSP12, UAP1, ENSG00000259788, NUF2, RGS5, LOC127814295, MGST3, POGK, TADA1, POU2F1, ENSG00000272205, MPZL1, MPC2, DCAF6, GPR161, TIPRL, SFT2D2, ATP1B1, BLZF1, NME7, SLC19A2, Z99572.1,
FMO4, VAMP4, METTL13, SUCO, RC3H1, RC3H1-DT, RABGAP1L, RABGAP1L-DT, MRPS14, Y_RNA, KIAA0040, COP1, ENSG00000236021, RASAL2, RASAL2-AS1, FAM20B, SOAT1, LHX4, XPR1, STX6, IER5, ENSG00000289589, GLUL, DHX9, ENSG00000287808,
LAMC1, SMG7-AS1, SMG7, TSEN15, C1orf21, C1orf21-DT, IVNS1ABP, TPR, ODR4, RO60, UCHL5, GLRX2, CDC73, KCNT2, ASPM, ZBTB41, ENSG00000290127, NEK7, KIF14, DDX59, DDX59-AS1, CAMSAP2, PHLDA3, TIMM17A, RNPEP,
ARL8A, KDM5B, ENSG00000228288, AC098934.4, RABIF, KLHL12, CYB5R1, LINC01353, ENSG00000288925, ATP2B4, LINC00303, SOX13, ETNK2, PPP1R15B, ENSG00000288934, PIK3C2B, MDM4, ELK4, NUCKS1, SLC41A1, ENSG00000286619, EIF2D, DYRK3, DYRK3-AS1, MAPKAPK2,
YOD1, CD55, LAMB3, ENSG00000203706, RCOR3, NEK2, NEK2-DT, PPP2R5A, LINC02608, NENF, LOC105372906, AC092803.1, AC092803.4, ATF3, NSL1, TATDN3, FLVCR1, FLVCR1-DT, SMYD2, RRP15, MTARC1, ENSG00000286231, MIA3, AIDA, TLR5,
LOC124904522, CAPN2, TP53BP2, ENSG00000288999, SEPTIN7P13, ENSG00000291068, NVL, CNIH4, CNIH3, CNIH3-AS2, DNAH14, LBR, ENAH, ENSG00000289602, SRP9, AL591895.1, TMEM63A, LEFTY1, PYCR2, ENSG00000255835, SDE2, ENSG00000289341, H3-3A, ENSG00000272562, LINC01703,
ACBD3, LIN9, PARP1, PSEN2, ENSG00000288674, COQ8A, CDC42BPA, ZNF678, SNAP47, JMJD4, LOC105373289, WNT9A, ARF1, MRPL55, GUK1, IBA57, OBSCN-AS1, TRIM11, AL139288.1, RNA5SP18, ENSG00000183929, CCSAP, ABCB10, PGBD5, LOC124904544,
C1orf198, TTC13, ARV1, GNPAT, FSAF1, DISC1, SIPA1L2, MAP3K21, COA6, COA6-AS1, ENSG00000289057, IRF2BP2, RBM34, ENSG00000289114, B3GALNT2, ENSG00000229291, NID1, ERO1B, EDARADD, ACTN2, MTR, EXO1, ENSG00000288723, AKT3, ZBTB18,
ENSG00000289055, ADSS2, CATSPERE, COX20, BX323046.2, HNRNPU, BX323046.1, DRC8, ENSG00000272195, WDR37, IDI1, PITRM1, TASOR2, GDI2, AL596094.1, FBH1, ANKRD16, PFKFB3, PFKFB3-AS1, KIN, ATP5F1C, TAF3, UPF2, DHTKD1, CCDC3,
SUV39H2, ENSG00000272853, MINDY3, RSU1, LOC105376435, TRDMT1, VIM, STAM, STAM-DT, ARL5B, NEBL, ENSG00000231920, MIR1915, SKIDA1, MLLT10, ARHGAP21, ENKUR, THNSL1, ABI1, MASTL, YME1L1, ACBD5, MPP7, ENSG00000282996, ENSG00000289874,
ZNF438, LOC124906892, KIF5B, ITGB1, ITGB1-DT, CREM, AL392046.1, ZNF25, ZNF25-DT, ZNF33B, LOC105378268, HNRNPF, ENSG00000230555, ZNF487, MARCHF8, WASHC2C, ENSG00000290460, NCOA4, MAPK8, WASHC2A, WASHC2EP, SGMS1, ENSG00000226200, CISD1, UBE2D1,
TFAM, CABCOCO1, ADO, NRBF2, JMJD1C, JMJD1C-AS1, CTNNA3, AL133551.1, SIRT1, HERC4, HNRNPH3, RUFY2, SLC25A16, TET1, VPS26A, HK1, TACR2, FAM241B, SAR1A, EIF4EBP2, PALD1, SGPL1, ENSG00000289738, UNC5B, PSAP,
ASCC1, ANAPC16, DDIT4-AS1, DNAJB12, MICU1, P4HA1, DNAJC9, DNAJC9-AS1, MRPS16, ENSG00000227540, ANXA7, PPP3CB, PPP3CB-AS1, VCL, ADK, KAT6B, VDAC2, ZMIZ1-AS1, PPIF, AL133481.1, ZCCHC24, AL512662.2, ANXA11, AL844892.2, BMPR1A,
AC067750.1, GLUD1, SHLD2, ATAD1, CFL1P1, KIF20B, AL157400.3, FGFBP3, CEP55, NOC3L, TCTN3, ZNF518A, AC021037.1, LCOR, FRAT1, FRAT2, ENSG00000225850, MMS19, R3HCC1L, HPS1, HPS1-AS1, ENSG00000289758, SLC25A28, ENSG00000260475, ERLIN1,
OLMALINC, ENSG00000289301, SLF2, AL138762.1, LZTS2, KAZALD1, KAZALD1-DT, LBX1, BTRC, OGA, KCNIP2-AS1, ARMH3, HPS6, LDB1, PPRC1, NOLC1, PITX3, NFKB2, CUEDC2, SUFU, TRIM8, ARL3, SFXN2, ENSG00000166272, CNNM2,
LOC107984265, CALHM3, SFR1, CFAP43, CFAP58, CFAP58-DT, ADD3-AS1, MXI1, SMC3, PDCD4, ENSG00000203497, GPAM, TCF7L2, ENSG00000233547, CASP7, SHTN1, AC023283.1, CACUL1, EIF3A, ENSG00000289126, PRDX3, RGS10, INPP5F, ENSG00000227307, NSMCE4A,
TACC2, IKZF5, ACADSB, CHST15, OAT, CTBP2, C10orf143, GLRX3, STK32C, LRRC27, AL451069.2, ENSG00000226900, INPP5A, FUOM, PAOX, MTG1, RNH1, EPS8L2, GATD1, GATD1-DT, SLC25A22, PANO1, RPLP2, POLR2L, TSPAN4,
ENSG00000285985, TSSC4, SLC67A1, PHLDA2, NAP1L4, CARS1, AC108448.3, FAM86GP, ART1, NUP98, PGAP2, STIM1, STIM1-AS1, AC090587.2, FHIP1B, CNGA4, SMPD1, TRIM3, TAF10, PPFIBP2, SYT9-AS1, TRIM66, RPL27A, TMEM41B, ZNF143,
ZNF143-AS1, WEE1, RNF141, IRAG1-AS1, CTR9, EIF4G2, LOC101928053, USP47, MICAL2, PARVA, TEAD1, FAR1, RRAS2, PSMA1, CYP2R1, C11orf58, KCNJ11, HPS5, GTF2H1, LDHA, TSG101, ENSG00000289499, UEVLD, E2F8, NAV2,
ENSG00000270607, ARL14EP, ARL14EP-DT, ENSG00000281880, ENSG00000285283, EIF3M, TCP11L1, CSTF3, CSTF3-DT, HIPK3, RAG1, TRAF6, ENSG00000280331, API5, HSD17B12, ACCS, CD82, PRDM11, SLC35C1, CRY2, LARGE2, MDK, ATG13, HARBI1, ZNF408,
ARHGAP1, PACSIN3, DDB2, NR1H3, ACP2, MADD, PSMC3, CELF1, MTCH2, CNOT12, AP000781.1, ZDHHC5, TKFC, DDB1, CPSF7, SDHAF2, ENSG00000256591, FADS2, AP001363.2, EEF1G, ENSG00000289562, TUT1, ENSG00000255508, ROM1, EML3,
B3GAT3, SNORA57, CSKMT, ENSG00000255432, C11orf98, ZBTB3, TAF6L, AP001160.2, TMEM179B, AP001160.3, NXF1, SLC3A2, PLAAT3, ATL3, RTN3, COX8A, ENSG00000256100, OTUB1, MACROD1, STIP1, ENSG00000289486, FKBP2, LOC114841035, PPP1R14B, PPP1R14B-AS1,
BAD, GPR137, ESRRA, TRMT112, LINC02724, RASGRP2, EHD1, ATG2A, PPP2R5B, ARL2, ARL2-SNX15, SAC3D1, CDCA5, ZFPL1, VPS51, ZNHIT2, AP003068.3, ENSG00000278952, SYVN1, CAPN1, CAPN1-AS1, CDC42EP2, LOC105369344, SLC25A45, ENSG00000290057,
MALAT1, LTBP3, ZNRD2, ENSG00000260233, RELA, RELA-DT, KAT5, CFL1, MUS81, EFEMP2, FIBP, FOSL1, DRAP1, C11orf68, GAL3ST3, KLC2, LOC124902694, ENSG00000254762, SLC29A2, DPP3, ENSG00000255517, BBS1, ZDHHC24, ACTN3, RBM14,
RBM14-RBM4, TOP6BL, SPTBN2, RCE1, LRFN4, PC, SSH3, POLD4, AP003419.2, RAD9A, RPS6KB2, AIP, GSTP1, NUDT8, FAM86C2P, ALDH3B1, KMT5B, PPP6R3, LTO1, PPFIA1, ENSG00000289074, FAM86C1P, ENSG00000291186, RNF121, XNDC1N,
XNDC1N-ZNF705EP-ALG1L9P, NUMA1, LRRC51, LRTOMT, LAMTOR1, ANAPC15, ARAP1, STARD10, ATG16L2, ENSG00000285693, FCHSD2, P2RY2, LOC124902709, P2RY6, ARHGEF17, PLEKHB1, UCP2, AP003717.4, C2CD3, PPME1, PGM2L1, AP001085.1, MIR548AL, POLD3, SPCS2,
XRRA1, GDPD5, DGAT2, DGAT2-DT, UVRAG, ENSG00000255507, WNT11, THAP12, GVQW3, TSKU, TSKU-AS1, AP003119.3, ACER3, RSF1, INTS4, USP35, KCTD21, PCF11, DLG2, TMEM126B, PICALM, ENSG00000254699, FZD4, FZD4-DT, TMEM135,
SLC36A4, MED17, PANX1, MRE11, ANKRD49, FUT4, AMOTL1, FAM76B, CEP57, CCDC82, JRKL, YAP1, YAP1-DT, SLC35F2, RAB39A, CUL5, AP003307.1, ACAT1, AP002433.1, POGLUT3, EXPH5, RDX, SIK2, CFAP68, FDXACB1,
ENSG00000258529, DLAT, PTS, NCAM1, CADM1, BUD13, BUD13-DT, ZPR1, PAFAH1B2, ENSG00000254678, CEP164, AP000892.1, KMT2A, CENATAC, ENSG00000255121, SLC37A4, DPAGT1, ENSG00000289124, HINFP, CBL, RNF26, USP2-AS1, USP2, NECTIN1, ENSG00000254854,
TRIM29, ARHGEF12, HSPA8, AP000926.2, SCN3B, ZNF202, ENSG00000290080, SPA17, SIAE, EI24, STT3A, ENSG00000149557, CHEK1, ENSG00000288907, RPUSD4, SIRAL1, FOXRED1, SRPRA, ETS1, MIR6090, APLP2, ADAMTS15, ACAD8, THYN1, CCDC77,
RAD52, ERC1, AC004803.1, FBXL14, DCP1B, AC005342.1, ENSG00000256902, ITFG2-AS1, TEAD4, TIGAR, TNFRSF1A, VAMP1, NCAPD2, MRPL51, GAPDH, ENSG00000255966, CHD4, ENSG00000285238, ZNF384, ENSG00000289303, COPS7A, ENSG00000288814, MLF2, PTMS, TPI1,
LRRC23, ENSG00000111671, RPL13P5, EMG1, PHB2, ENSG00000290146, PEX5, AC018653.1, FAM86FP, AC092745.5, RIMKLB, LOC105369728, ENSG00000291107, GABARAPL1, MAGOHB, BORCS5, LOH12CR2, DUSP16, CDKN1B, APOLD1, EMP1, H4C16, PLEKHA5, AEBP2, PYROXD1,
LDHB, ENSG00000285854, C2CD5, ENSG00000250166, ETNK1, ETNK1-DT, KRAS, INTS13, FGFR1OP2, STK38L, FAR2, CAPRIN2, LINC00941, AC010198.1, DDX11, DDX11-AS1, SINHCAF, ETFBKMT, AMN1, AMN1-AS1, ALG10, ALG10B, CPNE8, ENSG00000257718, KIF21A,
PPHLN1, ZCRB1, PUS7L, IRAK4, PLEKHA8P1, ANO6, SCAF11, ENSG00000289046, SLC38A1, RPAP3, ENSG00000257433, ENSG00000269514, ZNF641, AC090115.1, CACNB3, PRKAG1, RHEBL1, ENSG00000258017, TUBA1C, ENSG00000258101, C1QL4, TMBIM6, NCKAP5L, BCDIN3D-AS1, CERS5,
LIMA1, LARP4, ATF1, SLC11A2, TFCP2, ACVR1B, RNU6-574P, NR4A1, TNS2-AS1, IGFBP6, CSAD, ZNF740, RARG, SLC61A1, ESPL1, MYG1, MYG1-AS1, AAAS, PCBP2, MAP3K12, TARBP2, AC023509.3, ATF7, ATF7-NPFF, CALCOCO1,
HOXC13, HOXC9, HOXC-AS1, CBX5, HNRNPA1, CD63, CD63-AS1, DNAJC14, TMEM198B, RAB5B, ERBB3, RPL41, ESYT1, AC034102.6, MYL6, MYL6B-AS1, RNF41, COQ10A, CS, ENSG00000257303, ENSG00000144785, CNPY2, STAT2, SPRYD4, BAZ2A,
NAB2, STAT6, GLI1, DDIT3, LOC128125814, MBD6, DCTN2, B4GALNT1, CDK4, METTL1, EEF1AKMT3, ENSG00000257921, CTDSP2, USP15, MIR6125, SRGAP1, KICS2, ENSG00000243024, RASSF3, TBC1D30, LEMD3, CAND1, MDM2, CCT2, RAB3IP,
KCNMB4, NAP1L1, CSRP2, PAWR, ENSG00000258048, PPP1R12A, PPP1R12A-AS1, ALX1, ENSG00000139323, POC1B-GALNT4, ATP2B1, ATP2B1-AS1, ENSG00000245904, BTG1, EEA1, UBE2N, SOCS2, SOCS2-AS1, LTA4H, SLC25A3, APAF1, IKBIP, ACTR6, ENSG00000257489, GOLGA2P5,
UTP20, DRAM1, NT5DC3, ENSG00000257327, UQCC6, TDG, ENSG00000288744, HCFC2, GLT8D2, NFYB, ALDH1L2, C12orf75, TCP11L2, RIC8B, ENSG00000257545, TMEM263, TMEM263-DT, CORO1C, ALKBH2, MVK, MMAB, FAM222A, GPN3, FAM216A, VPS29,
RAD9B, ENSG00000278993, TCTN1, PPP1CC, SH2B3, ATXN2, ATXN2-AS, ERP29, TMEM116, HECTD4, DDX54, RITA1, DRC10, TPCN1, TBX3, FBXW8, TAOK3, BICDL1, RAB35, RAB35-AS1, AC004263.1, PXN, DYNLL1, NRAV, CABP1,
MLEC, SPPL3, ENSG00000286493, P2RX4, ANAPC5, RNF34, ENSG00000286586, TMEM120B, RHOF, AC084018.1, PSMD9, ENSG00000256950, AC069503.4, B3GNT4, DENR, ABCB9, OGFOD2, ENSG00000256028, MPHOSPH9, MTRFR, SBNO1, SBNO1-AS1, MIR8072, KMT5A, RILPL2,
DDX55, CCDC92, NCOR2, SLC15A4, SFSWAP, ENSG00000279283, PUS1, ENSG00000255992, EP400P1, AC138466.1, LINC02361, PXMP2, POLE, ENSG00000256632, GOLGA3, CHFR, ENSG00000236617, ZNF140, ZNF891, ZNF10, ENSG00000256825, MPHOSPH8, LATS2, MIPEPP3, LOC101928764,
TNFRSF19, PARP4, CPAP, CDK8, LNX2, ENSG00000186184, CDX2, POMP, ENSG00000289569, KATNAL1, ENSG00000289302, ENSG00000225039, UBE2L5, HMGB1, USPL1, ALG5, EXOSC8, MRPS31, WBP4, KBTBD7, DGKH, TPT1, ENSG00000170919, ENSG00000251015, SLC25A30,
COG3, LCP1, LRRC63, LRCH1, SUCLA2, NUDT15, FNDC3A, AL161421.1, KPNA3, AL136301.1, ENSG00000176124, DLEU2, ENSG00000275559, ENSG00000276089, AL137060.3, RNASEH2B, ENSG00000233672, INTS6, INTS6-AS1, WDFY2, DHRS12, ENSG00000231856, ATP7B, ALG11, NEK3,
MRPS31P5, VPS36, ENSG00000250299, ENSG00000273784, SUGT1, SUGT1-DT, PCDH9, BORA, MZT1, KLF5, KLF12, TBC1D4, COMMD6, LMO7, LMO7-AS1, CLN5, ENSG00000283208, FBXL3, MYCBP2-AS1, MYCBP2, LOC127898562, SLAIN1, MIR3665, NDFIP2, NDFIP2-AS1,
SPRY2, SLITRK5, MIR4500HG, MIR17HG, GPR180, ABCC4, UGGT2, ENSG00000260992, ENSG00000280734, TM9SF2, CLYBL, AL355338.1, ZIC2, CARS2, AL139384.2, PCID2, CUL4A, DCUN1D2, SLC9D1, CDC16, UPF3A, PARP2, AL355075.4, RPPH1, TEP1,
OSGEP, APEX1, PIP4P1, PNP, HNRNPC, SUPT16H, LOC107984643, CHD8, LRP10, PRMT5, PRMT5-DT, AJUBA, ENSG00000258457, ENSG00000259132, ACIN1, C14orf119, HOMEZ, BCL2L2, ZFHX2, NRL, PCK2, DCAF11, RNF31, PSME2, ENSG00000259529,
IPO4, AL136295.17, TM9SF1, ENSG00000288820, CHMP4A, ENSG00000254692, GMPR2, NEDD8, NEDD8-MDP1, NFATC4, KHNYN, CBLN3, G2E3, SCFD1, HEATR5A, HEATR5A-DT, PPP2R3C, PRORP, ENSG00000258790, NFKBIA, BRMS1L, AL162311.3, NKX2-8, SEC23A, SEC23A-AS1,
TRAPPC6B, PNN, FBXO33, LOC105370460, RN7SL2, AL627171.1, ENSG00000282885, ARF6, VCPKMT, L2HGDH, DMAC2L, CDKL1, AL359397.1, MAP4K5, ATL1, PYGL, FRMD6, ENSG00000258537, RTRAF, STYX, GNPNAT1, GNPNAT1-DT, GMFB, CGRRF1, SOCS4,
WDHD1, MAPK1IP1L, FBXO34, FBXO34-AS1, AP5M1, EXOC5, NAA30, ACTR10, PCNX4, PCNX4-DT, PPM1A, SIX1, HIF1A, ENSG00000258777, HIF1A-AS3, PPP2R5E, ENSG00000261242, ESR2, AL161756.1, MTHFD1, ENSG00000234911, HSPA2-AS1, ENSG00000289290, PLEKHG3, MAX,
PALS1, ATP6V1D, EIF2S1, PIGH, VTI1B, ZFP36L1, ENSG00000289626, ACTN1, ACTN1-DT, SRSF5, SMOC1, MAP3K9, MAP3K9-DT, DPF3, DCAF4, ZFYVE1, RBM25, ENSG00000258813, PSEN1, ZNF410, COQ6, FAM161B, ENTPD5, ALDH6A1, LIN52,
NPC2, ISCA2, PGF, EIF2B2, AF111167.1, ENSG00000289340, GPATCH2L, AC016526.4, ANGEL1, IRF2BPL, AC007686.3, CIPC, ENSG00000259164, TMEM63C, POMT2, GSTZ1, SNW1, SLIRP-OT1, CEP128, GTF2A1, GTF2A1-AS1, STON2, PTPN21, FOXN3, FOXN3-AS1,
TDP1, ENSG00000275198, CALM1, RPS6KA5, PPP4R3A, TC2N, ATXN3, GOLGA5, UBR7, GON7, DICER1, DICER1-AS1, CLMN, LINC02292, GLRX5, SNHG10, AK7, PAPOLA, ENSG00000260806, VRK1, SETD3, CCNK, CCDC85C, AL160313.1, CYP46A1,
WARS1, WDR25, PPP2R5C, ENSG00000289049, HSP90AA1, WDR20, ZNF839, CINP, TECPR2, RCOR1, EIF5, ENSG00000291313, BAG5, COA8, ENSG00000256500, KLC1, ATP5MJ, KIF26A, ENSG00000258748, MIR4710, SIVA1, ENSG00000279140, CEP170B, CDCA4, LOC124903398,
BRF1, PACS2, TEDC1, LINC02352, KLF13, KATNBL1, KNL1, RMDN3, ENSG00000251161, CHAC1, INO80, EXD1, CHP1, ITPKA, LTK, EHD4, TMEM87A, GANC, HAUS2, LRRC57, ENSG00000285942, STARD9, CCNDBP1, AC068724.1, LOC124903478,
TP53BP1, SERF2, TRIM69, DUT, DUT-AS1, DTWD1, FAM227B, ARPP19, MINDY2, MINDY2-DT, BNIP2, ANXA2, TLN2, TPM1, LACTB, RPS27L, USP3, CSNK1G1, TRIP4, PIF1, PLEKHO2, ENSG00000249240, SLC24A1, INTS14, DENND4A,
RAB11A, TIPIN, MAP2K1, ZWILCH, RPL4, ENSG00000259347, SMAD3, AAGAB, IQCH, C15orf61, IQCH-AS1, PIAS1, FEM1B, ENSG00000260657, ANP32A, EWSAT1, KIF23, KIF23-AS1, TLE3, UACA, MYO9A, SENP8, PARP6, CELF6, ENSG00000273025,
ARIH1, ENSG00000261423, ADPGK-AS1, ADPGK, STOML1, PML, UBL7, UBL7-DT, ARID3B, CLK3, AC100835.1, EDC3, MPI, COX5A, PPCDC, ENSG00000260483, COMMD4, NEIL1, ENSG00000275645, MAN2C1, ENSG00000260274, SIN3A, AC105137.2, SNUPN, IMP3,
ENSG00000246877, LOC101929408, UBE2Q2, FBXO22, SCAPER, TSPAN3, LINGO1-AS2, ENSG00000290666, IDH3A, HYKK, CHRNB4, ENSG00000261303, MORF4L1, MTHFS, AC015871.7, ST20-MTHFS, ENSG00000288604, ZFAND6, AC023302.2, TLNRD1, STARD5, LOC105370921, EFL1, SAXO2, RPS17,
ENSG00000278013, ENSG00000284803, CPEB1, CPEB1-AS1, AP3B2, BTBD1, MIR4515, HDGFL3, ZSCAN2, ENSG00000176700, ENSG00000291159, SEC11A, PDE8A, AKAP13, MIR7706, KLHL25, DET1, ENSG00000173867, AEN, MFGE8, ABHD2, AC013565.3, POLG, POLG-DT, SEMA4B,
GDPGP1, CIB1, ENSG00000284626, IQGAP1, RCCD1, ENSG00000258384, PRC1, AC106028.2, AC106028.4, ENSG00000272888, ENSG00000288872, CHD2, MIR3175, FAM169BP, ENSG00000259424, ENSG00000259621, TTC23, LRRC28, LYSMD4, RN7SL484P, ENSG00000259655, LINS1, ASB7, TM2D3, ENSG00000289028,
TARS3, RHBDF1, ENSG00000278995, FAM234A, AXIN1, MRPL28, CAPN15, ENSG00000277142, RAB40C, WDR90, ENSG00000228201, JMJD8, WDR24, RPUSD1, CHTF18, SOX8, CEROX1, UNKL, UNKL-AS1, NME3, MRPS34, EME2, HAGH, FAHD1, MSRB1,
ENSG00000255513, RPS2, ENSG00000255198, SNORA78, TBL3, ENSG00000277602, GFER, SYNGR3, AC005606.2, PKD1, MIR3180-5, PGP, ECI1, RNPS1, ENSG00000260778, ABCA3, ABCA17P, CCNF, CEMP1, MIR3178, ENSG00000215154, LOC652276, KCTD5, ENSG00000279901, PRSS27,
SRRM2, SRRM2-AS1, PRSS30P, ENSG00000289222, KREMEN2, PAQR4, PKMYT1, ENSG00000289281, HCFC1R1, THOC6, LOC124900372, ZSCAN10, ZNF205, LINC00921, ENSG00000290183, ZNF263, ZNF174, ZSCAN32, LINC01569, TFAP4, ENSG00000288935, HMOX2, NMRAL1, DNAAF8, ANKS3,
ROGDI, SEC14L5, AC026458.2, ENSG00000140650, TMEM186, CARHSP1, CARHSP1-DT, HAPSTR1, RPL21P119, RMI2, LOC105371083, TXNDC11, GSPT1, MIR193BHG, BFAR, PDXDC1, NTAN1, SMG1, ENSG00000260352, COQ7, COQ7-DT, ITPRIPL2, ENSG00000261427, VPS35L, KNOP1,
IQCK, ABCA15P, SMG1P3, ENSG00000291073, ENSG00000258186, METTL9, EEF2K, POLR3E, CDR2, CDR2-DT, PLK1, TNRC6A, ZKSCAN2, ZKSCAN2-DT, XPO6, TUFM, SH2B1, ATP2A1, ATP2A1-AS1, NFATC2IP, SPNS1, ENSG00000261067, ENSG00000205534, ENSG00000279583, SLC7A5P1,
ENSG00000288632, KIF22, MAZ, AC009133.4, AC009133.2, ENSG00000238045, PAGR1, SEZ6L2, ASPHD1, TMEM219, TAOK2, HIRIP3, INO80E, LOC112694756, ALDOA, AC093512.1, TBX6, SMG1P5, ZNF48, ZNF771, DCTPP1, ZNF768, ENSG00000278922, ZNF764, ZNF688,
AC002310.2, ENSG00000288983, PRR14, FBRS, SRCAP, SRCAP-AS1, BCL7C, MIR762, FBXL19, FBXL19-AS1, SETD1A, AC135048.3, HSD3B7, ZNF668, ZNF646, BCKDK, KAT8, FUS, ZNF843, ARMC5, AC026471.1, RUSF1, RUSF1-DT, VPS35, ORC6,
DNAJA2, DNAJA2-DT, SIAH1, CNEP1R1, TENT4B, CHD9, AKTIP, IRX3, ENSG00000245694, IRX5, ENSG00000289307, MT2A, MT1X, ENSG00000259827, ARL2BP, CIAPIN1, COQ9, DOK4, USB1, ZNF319, MMP15, CFAP20, ENSG00000260927, CSNK2A2, CFAP263,
GINS3, AC009118.2, CMTM3, CIAO2B, CES2, MATCAP1, RIPOR1, AC027682.6, CTCF, LOC100505942, CENPT, NUTF2, EDC4, SLC12A4, DPEP2, PLA2G15, SNTB2, PDF, TERF2, WWP2, AC009097.4, ATXN1L, ZNF821, IST1, DHX38,
TXNL4B, ZNRF1, ZFP1, CFDP1, AC009163.7, CENPN, CMC2, ENSG00000286221, GCSH, ENSG00000260643, ENSG00000284512, GAN, ENSG00000289067, OSGIN1, MBTPS1, ENSG00000260018, MEAK7, COTL1, GSE1, FOXF1, FBXO31, MAP1LC3B, ZCCHC14, ZCCHC14-DT, KLHDC4,
BANP, ZFPM1, CDT1, APRT, GALNS, TRAPPC2L, CDH15, ANKRD11, ANKRD11-AS2, SPATA2L, VPS9D1-AS1, FANCA, TCF25, TUBB3, AC092143.2, PRDM7, GEMIN4, DBIL5P, CRK, MYO1C, INPP5K, PITPNA-AS1, PITPNA, RILP, MIR22HG,
WDR81, DPH1, OVCA2, AC090617.10, SMG6, SRR, MNT, CLUH, AC005696.1, CCDC92B, CTNS, SHPK, ENSG00000262304, NCBP3, CAMKK1, ANKFY1, PELP1, PELP1-DT, ARRB2, MED11, MINK1, RNF167, SLC25A11, PFN1, SPAG7,
AC004771.4, CAMTA2, AC004771.3, ZNF594, ZNF594-DT, DERL2, MIS12, SMIM48, PIMREG, TXNDC17, KIAA0753, LOC122526780, MED31, C17orf100, AC027763.2, ENSG00000215067, RNASEK, BACC1, DLG4, DVL2, PHF23, GABARAP, ENSG00000279641, SLC2A4, EIF5A,
NEURL4, KCTD11, TMEM102, ENSG00000181222, EIF4A1, ENSG00000264772, SHBG, FXR2, WRAP53, TP53, EFNB3, DNAH2, CYB5D1, NAA38, CHD3, RNF227, ENSG00000279174, ENSG00000288993, PER1, SNORD118, AURKB, LINC00324, CTC1, RANGRF, RPL26,
ENSG00000263809, ENSG00000288750, NDEL1, CFAP52, STX8, USP43, AC118755.2, ELAC2, COX10, COX10-DT, HS3ST3B1, PMP22, TTC19, ZSWIM7, NCOR1, UBB, SNHG29, ENSG00000277108, ZNF624, AC098850.2, LINC03227, AC104024.3, MPRIP, AC104024.4, PLD6,
MED9, SREBF1, DRC3, TOM1L2, GID4, ATPAF2, DRG2, ALKBH5, MIEF2, SMCR8, TOP3A, TVP23B, PRPSAP2, ENSG00000262074, AC007952.4, SNORD3D, B9D1, AC124066.1, MAPK7, ALDH3A2, USP22, WSB1, MIR4522, LINC03146, PYY2,
SARM1, PROCA1, RPL23A, SNORD42B, TLCD1, AC010761.6, NEK8, FAM222B, FLOT2, AC024267.6, TAOK1, AC068025.1, MIR4523, AC104564.4, ANKRD13B, ENSG00000263370, SSH2, AC005562.1, ENSG00000248121, ENSG00000290395, NLE1, PEX12, AP2B1, PIGW, MYO19,
GGNBP2, MRM1, AATF, ACACA, MRPL45, EPOP, MIR4726, PCGF2, LOC100287808, PIP4K2B, FBXL20, AC005288.1, PGAP3, MIEN1, RARA, ENSG00000287644, EIF1, JUP, ACLY, NKIRAS2, DNAJC7, RAB5C, ENSG00000267261, ENSG00000267658, KCNH4,
STAT3, CAVIN1, NAGLU, ENSG00000266929, EZH1, BECN1, PSME3, MIR6781, VAT1, BRCA1, LOC124904146, DUSP3, MPP3, MPP2, HDAC5, TMUB2, ASB16-AS1, ATXN7L3, UBTF, GRN, GPATCH8, EFTUD2, DNAAF19, NMT1, DCAKD,
HEXIM1, AC142472.1, HEXIM2, ENSG00000224505, ENSG00000233483, ENSG00000267278, MAP3K14, ENSG00000267446, CRHR1, KANSL1, KANSL1-AS1, ENSG00000262879, CDC27, EFCAB13, ENSG00000263293, ENSG00000228782, ENSG00000291120, KPNB1, TBKBP1, SP2, ENSG00000264920, NFE2L1, NFE2L1-DT, CBX1, HOXB3,
TTLL6, UBE2Z, ENSG00000248278, SPOP, FAM117A, DLX4, ITGA3, PICART1, ANKRD40, TOB1, TOB1-AS1, SPAG9, NME1-NME2, NME1, NME2, MBTD1, UTP18, PCTP, AKAP1, AKAP1-DT, MRPS23, CUEDC1, VEZF1, ENSG00000280233, SUPT4H1,
RNF43, ENSG00000285897, MTMR4, TRIM37, LOC124904039, PRR11, SKA2, DHX40, CLTC, AC091271.1, VMP1, PTRH2, RNFT1, RNFT1-DT, HEATR6, ENSG00000267416, USP32, APPBP2, ENSG00000259349, BCAS3, METTL2A, ENSG00000265262, TANC2, AC005972.3, ACE,
KCNH6, DCAF7, ENSG00000288894, MAP3K3, STRADA, ERN1, ENSG00000289957, SNORD104, SNHG25, SNORA50C, ENSG00000281311, POLG2, DDX5, CEP95, LRRC37A3, AMZ2P1, RGS9, CEP112, HELZ, NOL11, BPTF, KPNA2, AMZ2, AC005332.1, WIPI1,
PRKAR1A, ENSG00000227036, SLC39A11, VCF1, MTNAP1, TTYH2, MGC16275, GPRC5C, RAB37, NAT9, SLC38A12, FDXR, KCTD2, ATP5PD, SLC16A5, NT5C, ENSG00000279035, MRPS7, GGA3, GRB2, CASKIN2, TSEN54, LLGL2, RECQL5, SAP30BP,
H3-3B, UNK, MIR4738, WBP2, TRIM47, TRIM65, AC087289.2, MRPL38, ACOX1, TEN1, TEN1-CDK3, EXOC7, AANAT, UBE2O, PRCD, ST6GALNAC2, MXRA7, AC005837.4, JMJD6, METTL23, MFSD11, SRSF2, MIR636, SEC14L1, SEPTIN9,
ENSG00000267506, TNRC6C, TMC6, SYNGR2, TK1, AFMID, BIRC5, ENSG00000279886, PGS1, USP36, CANT1, CBX2, CBX8, AC100791.2, CBX4, CCDC40, ENDOV, RNF213-AS1, AC120024.1, RPTOR, ENSG00000289764, CEP131, TEPSIN, NDUFAF8, SLC38A10,
RENO1, AC110285.5, ENSG00000279692, ACTG1, ENSG00000289182, CCDC137, OXLD1, MCRIP1, P4HB, ARHGDIA, ANAPC11, ALYREF, MAFG, MILIP, ASPSCR1, LRRC45, CENPX, DCXR, DCXR-DT, CCDC57, CSNK1D, ENSG00000287737, SECTM1, CYBC1, AC132938.6,
WDR45B, ENSG00000279613, FN3KRP, ENSG00000263063, TBCD, QTGAL, MYL12A, AP005329.3, TGIF1, ENSG00000177337, ARHGAP28, ENSG00000266441, NDUFV2, ENSG00000265257, ENSG00000288939, ANKRD12, NDUFV2-AS1, RALBP1, PPP4R1, VAPA, AC006238.1, IMPA2, AP005264.1, TUBB6, AFG3L2,
PRELID3A, SEH1L, RNMT, MIMS1, ROCK1, MIB1, GATA6, GATA6-AS1, RBBP8, AC090912.1, MIR4741, RMC1, NPC1, TTC39C, CABYR, OSBPL1A, ZNF521, SS18, TAF4B, KCTD1, DSC3, DSC2, ENSG00000265888, DSG2, AC021549.1,
B4GALT6, AC017100.1, TRAPPC8, RNF125, ENSG00000263917, RNF138, ENSG00000265008, GAREM1, LOC112268208, MAPRE2, ZNF397, ZSCAN30, ZNF271P, AC011815.1, ZNF24, INO80C, ENSG00000267140, ENSG00000289891, RMP24, ENSG00000278986, RPRD1A, ELP2, SLC39A6, ENSG00000288917, TPGS2,
KIAA1328, SMAD2, ENSG00000286583, CTIF, SMAD4, MEX3C, TCF4, NEDD4L, PMAIP1, ZCCHC2, PHLPP1, KDSR, KDSR-DT, VPS4B, CNDP2, ZNF516-AS1, SHC2, CDC34, POLRMT, RNF126, AC004156.1, FSTL3, PTBP1, CFD, ARID3A,
ABCA7, ARHGAP45, STK11, MIDN, ENSG00000288704, CIRBP, CIRBP-AS1, PWWP3A, DAZAP1, C19orf25, REEP6, PCSK4, PLK5, AC027307.1, ADAMTSL5, TCF3, ATP8B3, KLF16, ADAT3, SCAMP4, MKNK2, IZUMO4, MOB3A, AP3D1, PLEKHJ1,
MIR6789, SF3A2, TIMM13, LINC01775, GADD45B, ZNF555, ZNF57, ENSG00000288906, TLE6, TLE2, MFSD12, AC005786.2, HMG20B, TJP3, DAPK3, PIAS4, MAP2K2, SIRT6, ANKRD24, YJU2, ENSG00000280247, MPND, SH3GL1, AC011498.1, HDGFL2,
DPP9-AS1, DPP9, PLIN3, KDM4B, RPL36, HSD11B1L, MICOS13, DUS3L, NRTN, RFX2, ENSG00000284490, CLPP, AC011491.3, SLC25A41, SLC25A23, SH2D3A, INSR, ENSG00000267952, MCOLN1, PNPLA6, TRAPPC5, MAP2K7, AC010336.1, SNAPC2, CTXN1,
ENSG00000269139, TIMM44, AC010336.8, CD320, ENSG00000167774, RPS28, NDUFA7, KANK3, RAB11B, MIR4999, RAB11B-AS1, MARCHF2, ADAMTS10, ZNF699, ZNF559, ZNF559-ZNF177, ENSG00000196605, PPAN, PPAN-P2RY11, DNMT1, ICAM3, PDE4A, KEAP1, KRI1, CDKN2D
